Organism: Mus musculus
Source: MSigDB 2026.2.Mm, GO biological process

Members (330):
Abhd2, Abl2, Actl6b, Actn3, Adam7, Adamts12, Adamts17, Adamts7, Adgrb3, Akap5, Akr1b1, Aldh1a2, Angptl8, Ank3, Ankrd17, Anks1, Ano6, App, Arcn1, Asb7, Ascl1, Asxl2, Atp6ap2, Aurka, Axl,
B4galt5, B4galt6, Baiap3, Bap1, Bcl11a, Bcl2, Bfsp1, Bfsp2, Bhlha15, Bloodlinc, Bmp2, Bnc1, Brca2, Bsph1, Bsph2, Btk, C1qa, C1ql1, C2cd6, C3, Cabyr, Cacna1a, Calca, Catsper1, Catsper2,
Catsper3, Catsper4, Catsperb, Catsperd, Catspere1, Catspere2, Catsperg2, Catsperz, Cbfb, Ccdc154, Ccdc39, Ccl19, Ccl21a, Ccnb1, Ccr6, Cdan1, Cdc25b, Cdh3, Cdh5, Cdk5r1, Cdk5r2, Cdkn1c, Cebpa, Cend1, Cftr,
Clec7a, Cngb1, Cntn2, Cntnap2, Cspg4, Cst5, Ctnnb1, Cx3cr1, Dag1, Dazl, Dchs1, Dchs2, Ddit3, Defb1, Diaph3, Dld, Dlg2, Dmc1, Ebp, Edn1, Ednra, Ednrb, Efcab9, Enpp1, Epas1,
Epha8, Ercc2, Ereg, Esr2, Ext1, Fam20c, Fance, Farp2, Fat4, Fbxo41, Fbxo5, Fem1b, Fermt1, Fev, Fgfr1, Fgfr3, Foxa1, Foxj1, Foxo3, Fzd5, G6pd2, G6pdx, Gal, Galnt3, Gata2,
Gata3, Gba1, Gdf11, Ghrhr, Gja1, Gldn, Gm15915, Gnaq, Gpat4, Grb14, Grem1, Grin1, Grip2, Gsdma3, Gsk3b, Hba-x, Hdac6, Heatr3, Hemgn, Hes1, Hes5, Hid1, Hif1a, Hoxa5, Hoxb13,
Id2, Ier3ip1, Ift80, Igf1, Ihh, Il15, Il21, Insl3, Iqcf1, Irx5, Kcnb1, Kcne1, Kcnip2, Kcnma1, Kcnq2, Kcnq3, Kctd9, Kdm1a, Kdr, Kif14, Klf1, Klf2, L3mbtl3, Lcn6, Lep,
Lgi4, Lhx6, Lrrc7, Lrrk2, Lsm14b, Ltf, Lyl1, Map3k13, Mbtps2, Mecp2, Mir132, Mir133b, Mir212, Mmp2, Mos, Msx2, Mtor, Myo5a, Myoc, Nemp1, Neurog2, Nf1, Nfasc, Nfix, Ngf,
Nom1, Nox1, Nppc, Npr2, Nr4a2, Nrcam, Nrxn1, Nsun2, Ntn4, Oosp2, Opa1, P2rx5, Pabpc1l, Pax2, Pcsk4, Pde3a, Pdgfb, Pebp1, Pgr, Phospho1, Pla2g10, Pla2g3, Plcb1, Pld6, Plek2,
Plp1, Plxnb1, Pmp22, Pou2f2, Pparg, Ppp2r1a, Prkaca, Pth, Pth1r, Ptk2b, Rab24, Rac1, Rac2, Rac3, Rb1, Rbpj, Rec8, Reck, Ren1, Rere, Ret, Rflna, Rflnb, Rfx3, Rhoa,
Rnase9, Rnd1, Ropn1, Ropn1l, Rps6ka2, Runx1, Runx2, Runx3, Rxfp2, Rxra, Ryr1, S1pr1, Scarf1, Sclt1, Sema4d, Semg1, Septin4, Shb, Sirt2, Six3, Slc22a14, Slc24a4, Slc26a3, Slc26a6, Slco6c1,
Slfn14, Smim45, Snx10, Snx19, Sox10, Sox18, Sox8, Spg21, Spink1, Spinkl, Sptbn4, Srrm4, Svs3a, Syt4, Tal1, Tbx6, Tcp11, Tcp11x2, Tdrd1, Tdrd5, Tdrd6, Tdrd7, Tdrkh, Tfcp2l1, Tgfb1,
Tgfb2, Thbs3, Tmem249, Tmem262, Tmem79, Tmigd1, Tmprss12, Trim58, Trip13, Trpc4ap, Tssk3, Tusc2, Tut4, Tut7, Vegfa, Vsx1, Washc1, Washc5, Wee2, Wnt1, Wnt10b, Wnt5a, Xbp1, Xylt1, Ythdf2,
Zar1, Zar1l, Zbtb16, Zbtb7a, Zmynd12

Set: GOBP_ANATOMICAL_STRUCTURE_MATURATION
anatomical structure maturation
Exact source: GO:0071695
